Organism: Homo sapiens
Source: Harmonizome dataset PFOCR Pathway Figure Associations 2024
Set type: pathway
Association: protein-pathway associations extracted from figures in published literature
Measurement: association by literature curation

Genes (8):
- AKR1C2 (aldo-keto reductase family 1 member C2)
- AKR1C3 (aldo-keto reductase family 1 member C3)
- CYP11A1 (cytochrome P450 family 11 subfamily A member 1)
- CYP17A1 (cytochrome P450 family 17 subfamily A member 1)
- HSD17B3 (hydroxysteroid 17-beta dehydrogenase 3)
- HSD3B2 (hydroxy-delta-5-steroid dehydrogenase, 3 beta- and steroid delta-isomerase 2)
- RDH5 (retinol dehydrogenase 5)
- SRD5A1 (steroid 5 alpha-reductase 1)

Gene list: PMC2939298__F1
Schematic diagram of androgen biosynthesis (Pathway Figure Optical Character Recognition, )
Study: PMC2939298
Link: https://pfocr.wikipathways.org/figures/PMC2939298__F1.html
